Organism: Homo sapiens
Source: miEAA, GO Annotations indirect mature

microRNAs (62):
hsa-miR-221-3p, hsa-miR-4287, hsa-miR-7843-5p, hsa-miR-3529-3p, hsa-miR-98-5p, hsa-miR-497-5p, hsa-miR-320a-3p, hsa-miR-6879-5p, hsa-miR-8075, hsa-miR-302c-5p, hsa-miR-195-5p, hsa-miR-4713-5p, hsa-miR-885-3p, hsa-miR-302d-5p, hsa-miR-761, hsa-miR-6735-5p, hsa-miR-711, hsa-miR-4524b-5p, hsa-miR-629-3p, hsa-miR-424-5p, hsa-miR-6876-5p, hsa-miR-646, hsa-miR-15b-5p, hsa-miR-4476, hsa-miR-6820-5p,
hsa-miR-16-5p, hsa-miR-3619-5p, hsa-miR-222-3p, hsa-miR-433-3p, hsa-miR-4524a-5p, hsa-miR-4760-3p, hsa-miR-6814-5p, hsa-miR-6867-3p, hsa-miR-4469, hsa-miR-4632-5p, hsa-miR-338-5p, hsa-miR-103a-3p, hsa-miR-3162-3p, hsa-miR-4436b-3p, hsa-miR-7113-3p, hsa-miR-4685-3p, hsa-miR-302b-5p, hsa-miR-6838-5p, hsa-miR-187-5p, hsa-miR-7154-5p, hsa-miR-628-5p, hsa-miR-664b-5p, hsa-miR-4467, hsa-miR-8060, hsa-miR-548v,
hsa-miR-873-5p, hsa-miR-8072, hsa-miR-3960, hsa-miR-193a-5p, hsa-miR-214-3p, hsa-miR-503-5p, hsa-miR-3202, hsa-miR-15a-5p, hsa-miR-3143, hsa-miR-10a-3p, hsa-miR-6165, hsa-miR-296-3p

microRNA set: oculomotor nerve formation (GO:0021623)
